glycogen storage disease IXB
Drosophila melanogaster, Alliance of Genome Resources disease annotations

A glycogen storage disease IX characterized by autosomal recessive inheritance of hepatomegaly, short stature, hypotonia and accumulation of glycogen in both liver and muscle, without clinical symptoms, that has material basis in compound heterozygous mutation in the PHKB gene on chromosome 16q12.

Identifier: DOID:0111041
Synonyms: glycogenosis due to liver and muscle phosphorylase kinase deficiency; glycogenosis of liver and muscle, autosomal recessive; glycogenosis type 9B; glycogenosis type IXb; glycogen storage disease type 9B; glycogen storage disease type IXb
Parent terms: is a glycogen storage disease IX
Evidence codes: IEA electronic annotation

Associated genes (1):
- CG8475 (uncharacterized protein): implicated via orthology, IEA based on PHKB (Hsa), Phkb (Mmu)
